Gene list: GOBP_CELLULAR_HYPEROSMOTIC_RESPONSE
Species: Mus musculus
Database: MSigDB 2026.2.Mm, GO biological process
Description: cellular hyperosmotic response
Exact source: GO:0071474

Members (37):
Akr1b1, Akt1, Aqp1, Efhd1, Epo, Errfi1, Fbp1, Fxyd2, Letm1, Micu1, Mir100, Mir137, Mir204, Mir29b-1, Mir29b-2, Mir29c, Mir30b, Mir434, Mir451a, Mir7b, Mir9-1, Mir9-2, Mir9-3, Mir99a, Ninj1,
Oxsr1, Pck1, Rcsd1, Slc12a1, Slc25a23, Slc2a1, Stk39, Wnk1, Wnk3, Xrcc5, Xrcc6, Ybx3
